# Autosomal recessive spastic ataxia-optic atrophy-dysarthria syndrome ORPHA:254343

Organism: Homo sapiens
Source: Enrichr library Orphanet Augmented 2021
Set type: genes associated with a disease
Resource: http://www.orphadata.org/

Genes (101):
SRFBP1 ZNF566 DDX52 AFG2A TSEN2 GTPBP10 UTP15 EDRF1 MCPH1 PTCD3 HBS1L ZNF207 ZNF527 MEIOC CEP76 ZNF124 ZBTB35 WDR12 ZNF543 ZRANB3 SUPV3L1 AQR ZNF675 RIF1 CDKAL1
FAM133B ICE2 METTL8 TYW5 MTBP ZNF644 PUS7L ATAD5 ZNF283 SHPRH PDE12 ZGRF1 BDP1 ASB3 USP37 QTRT2 L2HGDH MRPS30 SBNO1 SUGT1 TRNT1 PARGP1 KRR1 MTO1 NAA15
ZNF567 NOL9 RO60 SENP5 RNF168 ZNF587B ZNF891 PPHLN1 EIF4E SEH1L TIMM23B NUP155 ZNF562 ORC4 ZNF121 RPAP2 MPHOSPH9 ZNF714 MRPL42 PNPT1 KIAA0586 LCLAT1 ZNF765 CMSS1 ORC2
DNTTIP2 TEX10 CENPC ZNF451 RRP15 CEP295 ZNF639 CHORDC1 ZNF557 CEP152 SLC60A2 NDUFAF5 DDX18 RBM28 METTL2B CEP83 ZC3H8 NAA25 MMS22L WDR43 FANCM KIN ZNF850 MTPAP TOR1AIP2
HAUS3
